# absent fourth pharyngeal arch artery

Organism: Mus musculus
Source: Mouse Genome Informatics, Mammalian Phenotype annotations of single-gene genotypes

failure to develop or absence of the fourth pharyngeal arch artery

Genes whose perturbation gives this phenotype (3):
- Tbx1 (T-box 1): Tbx1<tm1Bld>/Tbx1<tm1Bld> PMID:11242049; Tbx1<tm1Bld>/Tbx1<tm5Bld> PMID:16914493
- Pax9 (paired box 9): Pax9<tm1Rbal>/Pax9<tm1Rbal> PMID:34615475
- Ripply3 (ripply transcriptional repressor 3): Ripply3<tm1Sjt>/Ripply3<tm1Sjt> PMID:21177346

Identifier: MP:0030340
Synonyms: absent fourth aortic arch artery; absent fourth branchial arch artery; absent fourth PAA; fourth pharyngeal arch artery agenesis; fourth pharyngeal arch artery aplasia
Parent terms: is a abnormal fourth pharyngeal arch artery morphology; is a absent pharyngeal arch arteries
